Organism: Schizosaccharomyces pombe
Source: Gene Ontology annotations
Aspect: biological process
Evidence codes: EXP inferred from experiment; ISO sequence orthology

Genes annotated directly (4):
- ppk30 (Ark1/Prk1 family protein kinase Ppk30): involved in, ISO
- ppk38 (Ark1/Prk1 family protein kinase Ppk38): involved in, ISO
- ppk29 (Ark1/Prk1 family protein kinase Ppk29): involved in, ISO
- shk1 (PAK-like kinase Shk1): involved in, EXP PMID:39012625

Further genes annotated to more specific terms (8):
cki1, cki2, cki3, hhp1, hhp2, ppb1, rho1, rho5

GO term: positive regulation of endocytosis
Any process that activates or increases the frequency, rate or extent of endocytosis.
Identifier: GO:0045807
Synonyms: up regulation of endocytosis; up-regulation of endocytosis; upregulation of endocytosis
Parent terms: is a regulation of endocytosis; is a positive regulation of transport; is a positive regulation of cellular component organization
Regulates: positively regulates endocytosis
Child terms with annotated genes: positive regulation of receptor-mediated endocytosis (8)
